GRHL3 (grainyhead like transcription factor 3) (part 5 of 6)
Homo sapiens, GTRD 20.06

Method: at least one ChIP-seq meta-cluster of the factor in the promoter, -1000 to +100 bp from the transcription start site

Bound genes, continued:
MIR5696, MIR5699, MIR570, MIR5708, MIR572, MIR574, MIR578, MIR5787, MIR596, MIR597, MIR600HG, MIR602, MIR6081, MIR6090, MIR6126, MIR615, MIR623, MIR6500, MIR656, MIR662, MIR663B, MIR664A, MIR6722, MIR6729, MIR6735,
MIR6737, MIR6745, MIR6747, MIR6749, MIR6750, MIR6754, MIR6765, MIR6771, MIR6777, MIR6779, MIR6780A, MIR6780B, MIR6784, MIR6786, MIR6794, MIR6798, MIR6801, MIR6803, MIR6804, MIR6807, MIR6815, MIR6821, MIR6846, MIR6853, MIR6855,
MIR6859-1, MIR6863, MIR6888, MIR6893, MIR7154, MIR7155, MIR758, MIR760, MIR762HG, MIR770, MIR7974, MIR8054, MIR8071-1, MIR8077, MIR8078, MIR8083, MIR9-1, MIR9-1HG, MIR9-3HG, MIR921, MIR941-1, MIR941-2, MIR941-3, MIR941-4, MIR941-5,
MIR95, MIRLET7I, MIS18BP1, MISO1, MISP, MISP3, MITD1, MITF, MIX23, MKI67, MKLN1, MKLN1-AS, MKNK1, MKNK2, MKRN1, MKRN2, MKS1, MKX, MLC1, MLEC, MLLT1, MLLT10, MLLT3, MLLT6, MLNR,
MLPH, MLST8, MLX, MLXIP, MMAB, MMACHCP1, MMD, MMD2, MME, MMEL1, MMP11, MMP14, MMP15, MMP16, MMP17, MMP19, MMP2, MMP21, MMP23A, MMP23B, MMP24OS, MMP25, MMP28, MMRN2, MMS19,
MMS22L, MMUT, MN1, MNAT1, MND1, MNMIP1, MNS1, MNT, MNX1, MNX1-AS2, MOAP1, MOB1B, MOB2, MOB3A, MOB3B, MOB3C, MOB4, MOCOS, MOCS1, MOCS2, MOCS2-DT, MOGAT1, MOGAT3, MOK, MON1B,
MON2, MORC1, MORC2, MORC2-AS1, MORC3, MORF4L1, MORF4L2, MORN1, MORN3, MOS, MOV10, MOV10L1, MOXD1, MPC1, MPC1L, MPC2, MPDU1, MPDU1-AS1, MPDZ, MPG, MPHOSPH10P1, MPHOSPH6, MPHOSPH8, MPHOSPH9, MPLKIP,
MPND, MPO, MPP3, MPPE1, MPPED2, MPRIP, MPV17L, MPV17L2, MPZL1, MRAP, MRAP2, MRAS, MRC2, MREG, MRFAP1, MRFAP1L2, MRGBP, MRGPRF-AS1, MRGPRG-AS1, MRGPRX1, MRGPRX4, MRGPRX6P, MRI1, MRLN, MRM2,
MRM3, MRM3P1, MRNIP, MRNIP-DT, MROH1, MROH6, MROH7, MROH8, MRPL11, MRPL12, MRPL14, MRPL15, MRPL16, MRPL2, MRPL20, MRPL20-AS1, MRPL21, MRPL2P1, MRPL30, MRPL33, MRPL34, MRPL36, MRPL37, MRPL39, MRPL4,
MRPL40, MRPL43, MRPL44, MRPL48, MRPL49, MRPL55, MRPL57, MRPL57P1, MRPL58, MRPL9, MRPS15, MRPS16, MRPS18A, MRPS22, MRPS24, MRPS27, MRPS30, MRPS30-DT, MRPS31, MRPS31P5, MRPS34, MRPS35, MRPS5, MRPS6, MRPS7,
MRRF, MRS2, MRTFA, MRTFB, MRTO4, MS4A12, MSANTD1, MSANTD2, MSANTD2-AS1, MSANTD2P1, MSANTD3, MSANTD4, MSC, MSC-AS1, MSH3, MSH4, MSH5, MSH5-SAPCD1, MSH6, MSI1, MSI2, MSL1, MSL3, MSL3P1, MSLNL,
MSMO1, MSMP, MSRB1, MSRB3, MSS51, MST1, MST1L, MST1R, MSTO1, MSX1, MT-ATP6, MT-ATP8, MT-CO1, MT-CO2, MT-CO3, MT-CYB, MT-ND1, MT-ND2, MT-ND3, MT-ND4, MT-ND5, MT-RNR2, MT-TA, MT-TC, MT-TD,
MT-TG, MT-TH, MT-TI, MT-TK, MT-TL1, MT-TL2, MT-TM, MT-TN, MT-TP, MT-TQ, MT-TS1, MT-TS2, MT-TV, MT-TW, MT-TY, MT1F, MT1G, MT1H, MT1JP, MT1M, MT1X, MT2A, MTA1, MTA1-DT, MTA2,
MTA3, MTAP, MTATP6P13, MTATP6P26, MTCH1, MTCL1, MTCL2, MTCO2P4, MTCO2P5, MTCO3P12, MTDH, MTDHP2, MTDHP3, MTDHP5, MTERF2, MTERF3, MTERF4, MTF2, MTFMT, MTFP1, MTFR1L, MTG1, MTG2, MTHFD2L, MTHFS,
MTHFSD, MTIF3, MTLN, MTMR1, MTMR14, MTMR2, MTMR4, MTMR7, MTMR9, MTMR9LP, MTND5P4, MTNR1A, MTNR1B, MTO1, MTOR, MTR, MTRES1, MTREX, MTRFR, MTRR, MTSS1, MTSS2, MTURN, MTUS1, MTUS1-DT,
MTUS2, MTX1, MTX2, MUC1, MUC12, MUC19, MUC3A, MUC4, MUC5B, MUC6, MUS81, MUTYH, MVB12A, MVD, MVK, MX1, MXD1, MXD3, MXD4, MXI1, MXRA5, MXRA7, MXRA8, MYADM, MYADML,
MYBBP1A, MYBL1, MYBL2, MYBPC1, MYBPC2, MYC, MYCBP, MYCBP2, MYCBP2-AS1, MYCBPAP, MYCN, MYCNOS, MYD88, MYDGF, MYEF2, MYF5, MYH10, MYH11, MYH14, MYH16, MYH7B, MYH9, MYH9-DT, MYL12-AS1, MYL12A,
MYL12B, MYL3, MYL5, MYL6, MYLK, MYMK, MYO10, MYO15A, MYO15B, MYO18A, MYO18B, MYO19, MYO1B, MYO1B-AS1, MYO1C, MYO1D, MYO1E, MYO1F, MYO3A, MYO5A, MYO5B, MYO5C, MYO6, MYO7A, MYO9A,
MYO9B, MYOD1, MYOM1, MYOM2, MYOM3, MYOZ3, MYPOP, MYRF, MYRIP, MYZAP, MZT2A, MZT2B, N4BP1, N4BP2, NAA10, NAA16, NAA20, NAA25, NAA30, NAA35, NAA38, NAA40, NAA50, NAA50P2, NAA60,
NAAA, NAALADL2, NAB1, NAB2, NABP2, NACAD, NACAP8, NACC2, NADK, NADK2, NADSYN1, NAE1, NAGK, NAGLU, NAGPA, NAGPA-AS1, NAGS, NAIF1, NALCN, NALCN-AS1, NALF1, NAMPTP1, NANOGP8, NANOS1, NANOS3,
NANP, NANS, NAP1L1, NAP1L3, NAPA, NAPB, NAPEPLD, NAPG, NAPRT, NARF, NARF-AS2, NARS1P2, NARS2, NAT10, NAT14, NAT9, NATD1, NAV1, NAV2, NAXD, NAXE, NAXEP1, NBEA, NBEAL1, NBEAL2,
NBN, NBPF1, NBPF15, NBPF3, NCALD, NCAM1-AS2, NCAM2, NCAN, NCAPD2, NCAPD3, NCAPG2, NCBP1, NCBP2, NCBP3, NCDN, NCF2, NCF4, NCK1, NCK1-DT, NCKAP1, NCKAP5, NCKAP5L, NCKIPSD, NCLN, NCMAP,
NCOA1, NCOA2, NCOA3, NCOA4, NCOA6, NCOR1, NCOR2, NCR1, NCR3LG1, NCS1, NDE1, NDEL1, NDFIP2, NDFIP2-AS1, NDN, NDNF, NDRG1, NDRG2, NDRG3, NDRG4, NDST1, NDST2, NDST3, NDUFA10, NDUFA11,
NDUFA12, NDUFA13, NDUFA2, NDUFA3, NDUFA6, NDUFA6-DT, NDUFA7, NDUFAB1, NDUFAF1, NDUFAF3, NDUFAF4, NDUFAF6, NDUFAF8, NDUFB1, NDUFB2, NDUFB2-AS1, NDUFB3, NDUFB4P12, NDUFB8, NDUFB9, NDUFC2, NDUFC2-KCTD14, NDUFS1, NDUFS2, NDUFS3,
NDUFS5, NDUFS7, NDUFS8, NDUFV1, NDUFV1-DT, NDUFV2-AS1, NDUFV3, NEAT1, NEBL, NECAB1, NECAB2, NECAB3, NECAP1, NECTIN1, NECTIN2, NECTIN3, NEDD1, NEDD4, NEDD4L, NEFH, NEFHP2, NEFM, NEFMP1, NEGR1, NEIL1,
NEIL2, NEK1, NEK11, NEK3, NEK4, NEK5, NEK6, NEK7, NEK8, NELFA, NELFB, NELFCD, NELL2, NEMF, NEMP1, NEMP2, NEMP2-DT, NENF, NENFP3, NEO1, NEPRO-AS1, NET1, NETO1, NETO2, NEU4,
NEURL1, NEURL1B, NEURL2, NEURL3, NEURL4, NEUROG1, NEUROG2, NEUROG2-AS1, NEUROG3, NEXN, NF1, NF2, NFASC, NFAT5, NFATC1, NFATC2, NFATC3, NFATC4, NFE2L1, NFE2L2, NFE2L3, NFIA, NFIB, NFIC, NFIL3,
NFIX, NFKB1, NFKB2, NFKBIA, NFKBIB, NFKBID, NFKBIE, NFKBIZ, NFRKB, NFS1, NFU1, NFX1, NFYB, NFYC, NGDN, NGEF, NGF, NGFR, NHERF1, NHERF2, NHLRC1, NHLRC2, NHLRC3, NHP2, NHSL1,
NHSL3, NIBAN1, NIBAN2, NIBAN3, NICN1, NICOL1, NID1, NID2, NIFK, NIFK-AS1, NIM1K, NIN, NINJ1, NINJ2-AS1, NINL, NIPA1, NIPAL1, NIPAL2, NIPAL4, NIPBL, NIPSNAP1, NIPSNAP2, NIPSNAP3B, NISCH, NIT1,
NIT2, NKAIN1, NKAIN2, NKAIN3, NKAIN4, NKD1, NKD2, NKILA, NKPD1, NKTR, NKX1-1, NKX1-2, NKX2-1, NKX2-2, NKX2-5, NKX6-1, NKX6-2, NLE1, NLGN1, NLGN2, NLGN3, NLGN4X, NLK, NLN, NLRC3,
NLRC5, NLRP1, NLRP11, NLRP12, NLRP2, NLRP5, NLRX1, NMD3, NME1, NME1-NME2, NME1P1, NME3, NME4, NME6, NME9, NMNAT1, NMRAL1, NMRK1, NMRK2, NMU, NMUR1, NNAT, NNMT, NNT, NOB1,
NOC2L, NOC3L, NOC4L, NOCT, NOD1, NODAL, NOG, NOL10, NOL3, NOL4, NOL4L, NOL4L-DT, NOL6, NOL7, NOL8, NOM1, NOMO2, NOMO3, NOP14, NOP2, NOP35P1, NOP53, NOP56, NORAD, NOS1,
NOS1AP, NOS3, NOSIP, NOSTRIN, NOTCH1, NOTCH3, NOTCH4, NOTUM, NOVA1, NOVA1-DT, NOVA2, NOX4, NOX5, NOXA1, NOXO1, NPAP1, NPAS1, NPAS2, NPAS3, NPAS4, NPAT, NPB, NPC1, NPC1L1, NPC2,
NPDC1, NPEPPS, NPEPPSP1, NPFFR1, NPFFR2, NPHP1, NPHP3, NPHP3-AS1, NPHP4, NPHS1, NPHS2, NPIPB2, NPL, NPLOC4, NPM2, NPNT, NPPA, NPPB, NPR1, NPR2, NPR3, NPRL2, NPRL3, NPTN, NPTX1,
NPTX2, NPW, NPY, NPY1R, NPY2R, NPY4R, NPY5R, NQO1, NQO1-DT, NR1D2, NR1H2, NR1H3, NR1I2, NR2C1, NR2E1, NR2E3, NR2F1, NR2F1-AS1, NR2F2, NR2F2-AS1, NR3C1, NR3C2, NR4A1, NR4A2, NR4A3,
NR5A1, NRARP, NRAV, NRBF2, NRBP1, NRBP2, NRCAM, NREP, NREPP2, NRG1, NRG2, NRG3, NRG4, NRIP1, NRL, NRN1, NRN1L, NRP1, NRP2, NRSN1, NRSN2, NRSN2-AS1, NRXN1, NRXN2, NRXN3,
NSD1, NSD2, NSD3, NSFL1C, NSG1, NSL1, NSMAF, NSMCE2, NSMCE4A, NSMF, NSUN2, NSUN4, NSUN5, NSUN6, NT5C, NT5C1A, NT5C1B, NT5C1B-RDH14, NT5C3A, NT5C3AP1, NT5C3B, NT5DC1, NT5DC2, NT5DC3, NT5DC4,
NT5E, NT5M, NTAN1, NTAN1P1, NTF3, NTF4, NTHL1, NTM, NTMT1, NTMT2, NTN1, NTN4, NTN5, NTNG1, NTRK1, NTRK2, NTRK3, NUB1, NUBP1, NUBP2, NUBPL, NUCB2, NUCLEOLIN, NUDC, NUDCD3,
NUDT1, NUDT10, NUDT14, NUDT16-DT, NUDT16L1, NUDT16L2P, NUDT18, NUDT19P6, NUDT22, NUDT3, NUDT4, NUDT5, NUDT6, NUDT8, NUF2, NUFIP1, NUMA1, NUMA1-AS1, NUMBL, NUP153, NUP188, NUP210L, NUP214, NUP37, NUP42,
NUP43, NUP50, NUP50-DT, NUP58, NUP62, NUP93-DT, NUS1, NUSAP1, NUTF2, NUTM2A-AS1, NUTM2B-AS1, NWD2, NXF1, NXN, NXPE3, NXPH1, NXPH2, NXPH4, NXT1, NYAP1, OAF, OAS1, OAS3, OAT, OAZ1,
OAZ3, OBSCN, OBSCN-AS1, OBSL1, OC90, OCEL1, OCLN, OCRL, ODAD1, ODC1, ODF2, ODR4, OFD1P17, OGA, OGDH, OGDHL, OGFOD2, OGFOD3, OGFR, OGFR-AS1, OGFRL1, OIP5, OLA1, OLA1P2, OLFM1,
OLFM2, OLFML2A, OLFML2B, OLIG1, OMA1, OMP, ONECUT1, ONECUT2, OOEP, OPA1, OPA3, OPCML, OPLAH, OPN1LW, OPN3, OPRD1, OPRK1, OPRL1, OPTN, OR10H3, OR11A1, OR1N2, OR2A14, OR2A2, OR2H1,
OR2T11, OR2W1-AS1, OR4C3, OR4K5, OR51G2, OR51P1P, OR52H2P, OR5AO1P, OR5W1P, OR6B2, OR6C74, OR7E14P, OR7E18P, OR7M1P, OR9G1, ORAI1, ORAI3, ORC2, ORC5, ORC6, ORMDL1, ORMDL3, OSBP, OSBP2, OSBPL10,
OSBPL1A, OSBPL3, OSBPL5, OSBPL6, OSBPL8, OSBPL9, OSM, OSMR, OSR1, OSR2, OST4, OSTF1, OSTM1, OTOP1, OTOP1P1, OTOP2, OTOS, OTP, OTUB1, OTUB2, OTUD1, OTUD3, OTUD4, OTUD5, OTUD7A,
OTUD7B, OTULIN, OTULIN-DT, OTULINL, OTX1, OVCA2, OVGP1, OVOL1, OVOL2, OXCT2, OXCT2P1, OXGR1, OXLD1, OXR1, OXSR1, OXTR, P2RX1, P2RX2, P2RX4, P2RX5, P2RX5-TAX1BP3, P2RX6, P2RY11, P2RY2, P2RY6,
P2RY8, P3H2, P3H2-AS1, P3H3, P3H4, P4HA1, P4HA2, P4HA3, P4HB, P4HTM, PA2G4, PAAF1, PABIR1, PABPC1, PABPC1L, PABPC4, PABPN1, PACC1, PACRG-AS3, PACS1, PACS2, PACSIN2, PACSIN3, PADI2, PAEP,
PAF1, PAFAH1B1, PAFAH1B2, PAFAH1B2P2, PAFAH1B3, PAG1, PAH, PAICS, PAIP1, PAIP2, PAK1, PAK3, PAK4, PAK5, PAK6-AS1, PALD1, PALLD, PALM, PALM2, PALM2AKAP2, PALM3, PALS1, PALS2, PAM, PAM16,
PAMR1, PAN2, PAN3, PANK1, PANK1-AS1, PANK2, PANK3, PANK3P1, PANK4, PANX1, PANX2, PAOX, PAPLN, PAPOLB, PAPSS1, PAQR3, PAQR4, PAQR5-DT, PAQR8, PAQR9, PAQR9-AS1, PARAIL, PARD3, PARD3B, PARD6A,
PARD6B, PARD6G, PARD6G-AS1, PARG, PARK7, PARL, PARLP1, PARLP2, PARM1, PARN, PARP1, PARP10, PARP12, PARP16, PARP1P1, PARP3, PARP6, PARP8, PARP9, PARPBP, PARS2, PARVA, PARVB, PASD1, PASK,
PATJ, PATL1, PATL1-DT, PATZ1, PAWR, PAWRP1, PAX1, PAX2, PAX3, PAX5, PAX6, PAX7, PAX8, PAX8-AS1, PAX9, PAXBP1, PAXBP1-AS1, PAXIP1, PAXIP1-DT, PBLD, PBRM1, PBX1, PBX3, PBX4, PC,
PCAT7, PCBD1, PCBD2, PCBP1, PCBP1-AS1, PCBP2, PCBP3, PCBP4, PCCB, PCDH1, PCDH17, PCDH19, PCDH7, PCDH8, PCDH9, PCDHA10, PCDHA11, PCDHA3, PCDHAC1, PCDHB1-AS1, PCDHB2, PCDHB3, PCDHGA8, PCGF1, PCGF2,
PCGF3, PCGF3-AS2, PCGF5, PCGF6, PCID2, PCIF1, PCK2, PCLAF, PCLO, PCM1, PCMT1, PCMTD1, PCMTD2, PCNA, PCNP, PCNT, PCNX2, PCNX3, PCNX4, PCNX4-DT, PCOLCE, PCOLCE-AS1, PCOLCE2, PCSK1N, PCSK2,
PCSK4, PCSK6, PCSK7, PCTP, PCYOX1, PCYOX1L, PCYT1A, PCYT2, PDAP1, PDCD2, PDCD2L, PDCD2P1, PDCD4, PDCD5, PDCD6, PDCD6IP, PDCD6IPP2, PDCL2, PDCL3, PDE11A, PDE1C, PDE2A, PDE2A-AS1, PDE3A, PDE3B,
PDE4A, PDE4B, PDE4C, PDE4D, PDE6A, PDE6B, PDE6D, PDE7B-AS1, PDE8A, PDE8B, PDE9A, PDGFA, PDGFA-DT, PDGFB, PDGFD, PDGFRA, PDHA2, PDHX, PDIA2, PDIA3, PDIA5, PDIA6, PDK1, PDK2, PDK3,
PDK4, PDLIM1, PDLIM2, PDLIM4, PDLIM5, PDLIM7, PDP1, PDPK1, PDPN, PDPR, PDPR2P, PDS5A, PDS5B, PDSS1, PDSS2, PDX1, PDXDC1, PDXDC2P, PDXDC2P-NPIPB14P, PDXK, PDXP-DT, PDZD2, PDZD7, PDZD8, PDZRN3,
PEA15, PEAK1, PEAR1, PEBP4, PECAM1, PECR, PEG10, PEG3, PELATON, PELI2, PELI3, PELO-AS1, PELP1, PEMT, PENK, PENK-AS1, PEPD, PER1, PER2, PER3, PERM1, PES1, PET117, PEX1, PEX10,
PEX11B, PEX11G, PEX14, PEX2, PEX26, PEX5L, PEX6, PFDN2, PFDN4, PFDN4P1, PFKFB3, PFKFB3-AS1, PFKFB4, PFKL, PFKM, PFKP, PFKP-DT, PFN1, PFN2, PFN4, PGAM1, PGAM5, PGAP1, PGAP2, PGAP3,
PGAP4, PGAP6, PGBD2, PGCKA1, PGD, PGF, PGGHG, PGK1, PGLS, PGLS-DT, PGM1, PGM3, PGM5, PGM5P2, PGM5P3-AS1, PGPEP1, PGPEP1L, PGR, PGRMC2, PGS1, PHACTR2, PHACTR3, PHAF1, PHAX, PHC2,
PHETA1, PHETA2, PHF1, PHF10, PHF11, PHF12, PHF13, PHF19, PHF2, PHF20, PHF20L1, PHF21A, PHF21B, PHF23, PHF24, PHF3, PHF5A, PHF7, PHKB, PHKG1, PHKG1P1, PHKG2, PHLDA1, PHLDA1-AS1, PHLDA2,
PHLDA3, PHLDB1, PHLDB2, PHLDB3, PHOSPHO1, PHOSPHO2, PHOX2A, PHPT1, PHRF1, PHTF1, PHTF2, PHYH, PHYHD1, PHYHIPL, PHYKPL, PI16, PI4K2A, PI4K2B, PI4KA, PI4KB, PIANP, PIAS2, PIAS3, PIAS4, PIBF1,
PICALM, PID1, PIDD1, PIERCE1, PIERCE2, PIEZO1, PIEZO1-AS1, PIEZO2, PIGC, PIGG, PIGH, PIGL, PIGN, PIGO, PIGO-AS1, PIGQ, PIGS, PIGT, PIGU, PIGV, PIGW, PIGX, PIGZ, PIH1D1, PIK3AP1,
PIK3C2A, PIK3C2G, PIK3CA, PIK3CA-DT, PIK3CB, PIK3CD, PIK3CD-AS2, PIK3R1, PIK3R2, PIK3R5, PIKFYVE, PILRA, PILRB, PIM1, PIM3, PIMREG, PIN1, PIN1-DT, PINK1, PINX1, PIP4K2A, PIP4K2B, PIP4K2C, PIP4P1, PIP4P2,
PIP5K1B, PIP5K1C, PIP5KL1, PIPOX, PISD, PITHD1, PITPNA, PITPNA-AS1, PITPNC1, PITPNM1, PITPNM2, PITPNM3, PITRM1, PITX1, PITX1-AS1, PITX2, PITX3, PIWIL1, PIWIL2, PIWIL4, PIWIL4-AS1, PJA2, PKD1, PKD1-AS1, PKD1L2,
PKD1P3, PKD1P4, PKD1P5, PKD1P6, PKD1P6-NPIPP1, PKD2L2, PKDCC, PKHD1L1, PKIA, PKIG, PKM, PKMYT1, PKN1, PKN2, PKN2-AS1, PKN3, PKNOX2, PKNOX2-DT, PKP2, PKP3, PKP4, PLA2G12A, PLA2G15, PLA2G2F, PLA2G4B,
PLA2G4E-AS1, PLA2G6, PLA2G7, PLAA, PLAAT1, PLAAT3, PLAAT5, PLAC8, PLAC9, PLAC9P1, PLAG1, PLAG1P1, PLAGL2, PLAU, PLBD1, PLBD1-AS1, PLBD2, PLCB2, PLCB3, PLCB4, PLCD1, PLCD3, PLCD4, PLCE1-AS2, PLCG1,
PLCG1-AS1, PLCH2, PLCL1, PLCL2, PLCXD1, PLCXD2, PLCZ1, PLD1, PLD3, PLD4, PLD5, PLD6, PLEC, PLEK2, PLEKHA2, PLEKHA3, PLEKHA4, PLEKHA6, PLEKHA7, PLEKHA8, PLEKHA8P1, PLEKHB1, PLEKHB2, PLEKHD1, PLEKHF1,
PLEKHF2, PLEKHG2, PLEKHG3, PLEKHG4, PLEKHG4B, PLEKHG5, PLEKHG6, PLEKHH1, PLEKHH3, PLEKHJ1, PLEKHM1, PLEKHM1P1, PLEKHM2, PLEKHM3, PLEKHN1, PLEKHO2, PLGRKT, PLIN1, PLIN2, PLIN4, PLIN5, PLK1, PLK2, PLK5, PLLP,
PLOD1, PLOD2, PLOD3, PLPBP, PLPP2, PLPP3, PLPP5, PLPPR2, PLPPR3, PLPPR5, PLRG1, PLS1, PLSCR1, PLSCR3, PLSCR4, PLTP, PLXDC1, PLXDC2, PLXNA1, PLXNA3, PLXNA4, PLXNB1, PLXNB2, PLXNB3, PLXNC1,
PLXNC1-AS1, PLXND1, PMAIP1, PMEL, PMEPA1, PML, PMP22, PMPCA, PMS1, PMS2, PMS2CL, PMS2P4, PNCK, PNKD, PNKP, PNLDC1, PNMA2, PNMA3, PNMA5, PNMA8A, PNMA8B, PNMA8C, PNMT, PNP, PNPLA1,
PNPLA2, PNPLA3, PNPLA5, PNPLA6, PNPLA7, PNPLA8, PNPO, PNPT1, PNRC1, PNRC1-DT, PNRC2, POC1A, PODNL1, PODXL2, POFUT1, POFUT2, POFUT3, POFUT4, POGK, POGLUT2, POGLUT3, POLA1, POLA2, POLB, POLD1,
POLD2, POLD3, POLDIP2, POLE, POLE2, POLE3, POLE4, POLE4P1, POLG, POLG-DT, POLG2, POLH, POLI, POLK, POLM, POLN, POLR1B, POLR1C, POLR1HASP, POLR2B, POLR2C, POLR2D, POLR2E, POLR2F, POLR2H,
POLR2I, POLR2L, POLR2LP1, POLR2M, POLR3A, POLR3C, POLR3D, POLR3E, POLR3F, POLR3G, POLR3H, POLRMT, POLRMTP2, POM121, POM121C, POM121L9P, POMGNT1, POMGNT2, POMK, POMT1, POMT2, PON1, PON2, PON3, POP5,
POP7, POPDC1, POPDC1-AS1, POPDC3, POR, PORCN, PORCN-DT, POTEA, POTEC, POTED, POTEE, POTEF, POTEH, POTEJ, POU2AF1, POU2AF3, POU2F2, POU2F3, POU3F3, POU4F1, POU4F2, POU4F3, POU6F1, POU6F2, PPA1,
PPA2, PPAN, PPAN-P2RY11, PPARG, PPARGC1B, PPAT, PPBP, PPCS, PPDPF, PPFIA1, PPFIA1P1, PPFIA3, PPFIBP2, PPHLN1, PPIA, PPIAP52, PPIAP56, PPIAP64, PPIC, PPID, PPIE, PPIF, PPIL1, PPIL2, PPIL4,
PPIL6, PPL, PPM1A, PPM1F, PPM1H, PPM1L, PPM1M, PPM1N, PPOX, PPP1CA, PPP1CB, PPP1CC, PPP1R12A, PPP1R12A-AS1, PPP1R12C, PPP1R13B, PPP1R13B-DT, PPP1R13L, PPP1R14B, PPP1R14B-AS1, PPP1R14C, PPP1R16A, PPP1R16B, PPP1R17, PPP1R1A,
PPP1R1AP1, PPP1R2, PPP1R21, PPP1R26, PPP1R26P1, PPP1R27, PPP1R2B, PPP1R2C, PPP1R35, PPP1R35-AS1, PPP1R37, PPP1R3A, PPP1R3B, PPP1R3D, PPP1R3E, PPP1R3G, PPP1R42, PPP1R7, PPP1R9A, PPP1R9B, PPP2CA, PPP2CB, PPP2R1A, PPP2R1B, PPP2R2A,
PPP2R2B, PPP2R2C, PPP2R3A, PPP2R3B, PPP2R5A, PPP2R5B, PPP2R5C, PPP2R5CP, PPP2R5D, PPP3CA, PPP3CA-DT, PPP3CC, PPP4R1, PPP4R2, PPP4R3A, PPP4R4, PPP5C, PPP5D1P, PPP6C, PPP6R1, PPP6R2, PPP6R3, PPT1, PPT2, PPT2-EGFL8,
PRADC1, PRAG1, PRAME, PRAME-AS, PRAMEF31P, PRAP1, PRCD, PRCP, PRDM1, PRDM10, PRDM10-DT, PRDM11, PRDM12, PRDM14, PRDM15, PRDM16, PRDM16-DT, PRDM2, PRDM4, PRDM5, PRDM6, PRDM6-AS1, PRDM8, PRDX2, PRDX4,
PRDX5, PRDX6, PREB, PRELID1, PRELID1P1, PRELID2, PRELID3A, PREP, PREPL, PREX1, PREX2, PRICKLE1, PRICKLE2, PRICKLE2-DT, PRIMA1, PRIMPOL, PRKAA1, PRKAA2, PRKAB1, PRKAB2, PRKACA, PRKACG, PRKAG2, PRKAG3, PRKAR1A,
PRKAR1B, PRKAR1B-AS2, PRKAR2A, PRKAR2A-AS1, PRKAR2B, PRKCA, PRKCB, PRKCD, PRKCE, PRKCG, PRKCH, PRKCQ, PRKCQ-AS1, PRKCSH, PRKCZ, PRKCZ-AS1, PRKCZ-DT, PRKD1, PRKD2, PRKD3, PRKD3-DT, PRKDC, PRKG1, PRKG2, PRKRIP1,
PRKY, PRLHR, PRLR, PRMT1, PRMT2IP, PRMT3, PRMT8, PRMT9, PRNP, PROC, PROCA1, PRODH2, PRODHLP, PROK2, PROKR1, PROM1, PROM2, PRORSD1P, PROS1, PROSER1, PROSER3, PROZ, PRPF39, PRPF39-DT, PRPF40A,
PRPF40B, PRPF8, PRPH, PRPS2, PRPSAP1, PRPSAP2, PRR12, PRR14, PRR14L, PRR16, PRR18, PRR19, PRR22, PRR23A, PRR29, PRR29-AS1, PRR35, PRR4, PRR5, PRR5-ARHGAP8, PRR7, PRR9, PRRC1, PRRC2A, PRRC2B,
PRRC2C, PRRG4, PRRT1, PRRT1B, PRRT2, PRRT3, PRRT4, PRRX2-AS1, PRSS12, PRSS16, PRSS21, PRSS22, PRSS23, PRSS27, PRSS30P, PRSS35, PRSS36, PRSS38, PRSS3P3, PRSS41, PRSS47P, PRSS51, PRSS56, PRSS57, PRTFDC1,
PRTG, PRTN3, PRUNE2, PRXL2B, PRXL2C, PSAP, PSAT1, PSAT1P3, PSCA, PSD, PSD2-AS1, PSD3, PSD4, PSEN1, PSEN2, PSG10P, PSG2, PSG6, PSG8, PSIP1, PSKH1, PSKH2, PSMA1, PSMA2, PSMA3-AS1,
PSMA4, PSMA5, PSMA8, PSMB10, PSMB8, PSMB9, PSMC1P5, PSMC1P9, PSMC2, PSMC5, PSMD1, PSMD11, PSMD12, PSMD13, PSMD14, PSMD14-DT, PSMD2, PSMD3, PSMD5, PSMD6, PSMD7, PSMD7-DT, PSME1, PSME2, PSME3,
PSME3IP1, PSME4, PSMF1, PSMG2, PSMG3, PSMG3-AS1, PSMG4, PSORS1C1, PSORS1C2, PSRC1, PSTPIP1, PTAR1, PTBP1, PTBP2, PTBP3, PTCD1, PTCD3, PTCH1, PTCH2, PTCHD1, PTCHD4, PTDSS1, PTDSS2, PTEN, PTENP1,
PTENP1-AS, PTF1A, PTGDS, PTGER1, PTGER4, PTGES2, PTGES2-DT, PTGES3L, PTGES3L-AARSD1, PTGES3P4, PTGFR, PTGFRN, PTGR1, PTGR3, PTGS1, PTGS2, PTH1R, PTH2R, PTHLH, PTK2, PTK2B, PTK6, PTK7, PTMA, PTMAP5,
PTMS, PTN, PTOV1, PTOV1-AS1, PTOV1P1, PTP4A1, PTP4A2, PTP4A3, PTPA, PTPDC1, PTPMT1, PTPN11, PTPN12, PTPN13, PTPN14, PTPN18, PTPN2, PTPN20, PTPN21, PTPN23, PTPN23-DT, PTPN3, PTPN4, PTPN5, PTPN6,
PTPN7, PTPN9, PTPRA, PTPRB, PTPRCAP, PTPRD, PTPRD-DT, PTPRE, PTPRF, PTPRG, PTPRG-AS1, PTPRJ, PTPRM, PTPRN, PTPRN2, PTPRO, PTPRR, PTPRS, PTPRT, PTPRT-DT, PTPRU, PTPRZ1, PTRH1, PTRHD1, PTTG1IP,
PTTG1P2, PUF60, PUM1, PUM2, PURA, PURG, PUS1, PUS3, PUSL1, PVALB, PVR, PVT1, PWWP2A, PWWP2B, PWWP3A, PXDC1, PXDN, PXDNL, PXK, PXMP2, PXN, PXN-AS1, PXT1, PXYLP1, PYCARD,
PYCR1, PYCR2, PYCR3, PYDC1, PYGB, PYGM, PYGO2, PYM1, PYROXD1, PYROXD2, PYURF, PYY, QARS1, QDPR, QKI, QPCT, QPCTL, QPRT, QRFP, QRFPR, QRICH1, QSER1, QSOX1, QSOX2, QTGAL,
QTMAN-AS1, QTRT1, R3HCC1, R3HDM2, R3HDM2-DT, R3HDM4, R3HDML, R3HDML-AS1, RAB11A, RAB11B, RAB11B-AS1, RAB11FIP3, RAB11FIP4, RAB11FIP5, RAB12, RAB14, RAB15, RAB18, RAB19, RAB1B, RAB20, RAB22A, RAB23, RAB24, RAB26,
RAB27A, RAB28, RAB29, RAB31, RAB32, RAB33B-AS1, RAB34, RAB35, RAB35-AS1, RAB37, RAB39A, RAB3A, RAB3D, RAB3GAP2, RAB3IL1, RAB3IP, RAB3IP-DT, RAB40AL, RAB40B, RAB40C, RAB42, RAB43, RAB4A, RAB4A-AS1, RAB4B,
RAB5A, RAB5C, RAB5IF, RAB6A, RAB6B, RAB6C-AS1, RAB7A, RAB8A, RAB9B, RABAC1, RABEP1, RABEP2, RABGEF1, RABGGTA, RABIF, RABL2B, RABL6, RAC1, RAC1P7, RAC3, RACK1, RACK1P2, RAD17, RAD21, RAD21-AS1,
RAD21L1, RAD23A, RAD23B, RAD50, RAD51, RAD51-AS1, RAD51D, RAD52, RAD9A, RADIL, RAE1, RAET1G, RAG1, RAI1, RAI14, RALA, RALB, RALBP1, RALBP1P1, RALGAPA1P1, RALGAPA2, RALGAPB, RALGDS, RALGPS1, RALGPS2,
RALY, RALYL, RAMP1, RAMP2-AS1, RAN, RANBP1, RANBP10, RANBP17, RANBP2, RANBP3, RANBP3-DT, RANBP9, RAP1A, RAP1B, RAP1GAP, RAP1GAP2, RAP2B, RAP2C-AS1, RAP2CP1, RAPGEF1, RAPGEF3, RAPGEF4, RAPGEF5, RAPGEFL1, RAPH1,
RAPSN, RARA, RARG, RARRES1, RARRES2, RARRES2P5, RARRES2P6, RARRES2P9, RASA1, RASA2, RASA4, RASAL1, RASAL2, RASAL2-AS1, RASAL3, RASD1, RASD2, RASGEF1A, RASGEF1B, RASGEF1C, RASGRF1, RASGRF2, RASGRP1, RASGRP2, RASIP1,
RASL10B, RASL11A, RASL11B, RASL12, RASSF1, RASSF10, RASSF3, RASSF4, RASSF5, RASSF6, RASSF7, RASSF8, RASSF8-AS1, RAVER1, RAX, RAX2, RB1-DT, RBBP6, RBBP8, RBBP9, RBCK1, RBFA, RBFADN, RBFOX1, RBFOX2,
RBFOX3, RBKS, RBL1, RBL2, RBM12, RBM15, RBM15B, RBM17, RBM18, RBM19, RBM20, RBM22, RBM24, RBM26, RBM26-AS1, RBM33, RBM34, RBM38, RBM42, RBM44, RBM46, RBM46-AS1, RBM47, RBM48, RBM4B,
RBM5, RBMS1, RBMS3, RBMXL2, RBP1, RBP4, RBP5, RBPJ, RBPJL, RBPMS, RBPMS-AS1, RBPMS2, RBX1, RC3H1, RC3H1-DT, RC3H2, RCAN1, RCAN2, RCAN2-DT, RCBTB1, RCBTB2, RCC1, RCC2, RCCD1, RCE1,
RCL1, RCN1, RCN2, RCN3, RCOR3, RCSD1, RD3, RDH10, RDH13, RDX, RDXP1, REC8, RECK, RECQL4, RECQL5, REEP2, REEP3, REEP4, REEP5, REEP6, RELA, RELB, RELL2, RELN, RELT,
REM1, REN, REPIN1-AS1, REPS1, RER1, RERE, RERG, RESF1, RESP18, REST, RET, RETREG1, RETREG2, RETREG3, REV1, REV3L, REX1BD, REXO1, REXO2, REXO4, REXO5, RF02164, RFC1, RFC2, RFC4,
RFFL, RFK, RFNG, RFPL2, RFTN1, RFWD3, RFX1, RFX2, RFX3, RFX4, RFX6, RFX7, RGCC, RGL1, RGL3, RGMA, RGMB, RGMB-AS1, RGP1, RGPD3, RGPD4, RGPD4-DT, RGPD8, RGR, RGS11,
RGS12, RGS14, RGS16, RGS17, RGS19, RGS2, RGS20, RGS22, RGS3, RGS5, RGS6, RGS7, RGS9, RHBDD2, RHBDD3, RHBDF1, RHBDF2, RHBDL1, RHBDL3, RHBG, RHCE, RHCG, RHEB, RHNO1, RHOA,
RHOB, RHOBTB1, RHOBTB2, RHOBTB3, RHOD, RHOF, RHOG, RHOQ, RHOT1, RHOT1P1, RHOT2, RHPN1, RHPN1-AS1, RHPN2, RIBC2, RIC3, RIC3-DT, RIC8A, RICTOR, RIIAD1, RILPL2, RIMBP2, RIMKLA, RIMKLB, RIMS1,
RIMS2, RIMS3, RIMS4, RIN1, RING1, RINL, RINT1, RIOK2, RIOK3, RIOX1, RIOX2, RIPK1, RIPK2, RIPK4, RIPOR1, RIPOR2, RIPPLY2, RIPPLY3, RITA1, RLN3, RMDN1, RMDN2, RMDN3, RMI1, RMI2,
RMND1, RMP24, RMP64, RMRP, RN7SKP125, RN7SKP175, RN7SKP192, RN7SKP223, RN7SKP253, RN7SKP46, RN7SKP58, RN7SKP76, RN7SKP89, RN7SL101P, RN7SL145P, RN7SL160P, RN7SL259P, RN7SL263P, RN7SL266P, RN7SL32P, RN7SL335P, RN7SL338P, RN7SL340P, RN7SL41P, RN7SL445P,
RN7SL471P, RN7SL483P, RN7SL516P, RN7SL521P, RN7SL525P, RN7SL549P, RN7SL646P, RN7SL653P, RN7SL685P, RN7SL69P, RN7SL756P, RN7SL789P, RN7SL823P, RN7SL832P, RN7SL835P, RN7SL838P, RN7SL842P, RNA5-8SP2, RNA5-8SP5, RNA5-8SP6, RNA5S11, RNA5S12, RNA5S6, RNA5SP150, RNA5SP155,
RNA5SP174, RNA5SP175, RNA5SP178, RNA5SP187, RNA5SP19, RNA5SP190, RNA5SP206, RNA5SP239, RNA5SP241, RNA5SP249, RNA5SP283, RNA5SP284, RNA5SP319, RNA5SP34, RNA5SP340, RNA5SP356, RNA5SP357, RNA5SP358, RNA5SP359, RNA5SP36, RNA5SP387, RNA5SP415, RNA5SP425, RNA5SP46, RNA5SP481,
RNA5SP488, RNA5SP518, RNA5SP528, RNA5SP530, RNA5SP532, RNA5SP74, RNA5SP88, RNASE12, RNASE4, RNASE9, RNASEH1, RNASEH1-DT, RNASEH2A, RNASEH2C, RNASEK-C17orf49, RNF103, RNF103-CHMP3, RNF11, RNF111, RNF112, RNF114, RNF121, RNF123, RNF126, RNF126P1,
RNF135, RNF139, RNF14, RNF141, RNF144A, RNF145, RNF146, RNF149, RNF14P3, RNF150, RNF152, RNF157, RNF157-AS1, RNF166, RNF167, RNF168, RNF170, RNF175, RNF180, RNF182, RNF187, RNF19A, RNF2, RNF207, RNF208,
RNF212, RNF213, RNF214, RNF215, RNF216, RNF216P1, RNF217, RNF217-AS1, RNF220, RNF224, RNF227, RNF24, RNF31, RNF32, RNF32-DT, RNF38, RNF4, RNF40, RNF41, RNF44, RNF6, RNF7, RNF8, RNFT2, RNH1,
RNMT, RNPEP, RNPEPL1, RNPS1, RNU1-104P, RNU1-138P, RNU1-139P, RNU1-5P, RNU11-4P, RNU12, RNU2-32P, RNU2-37P, RNU4-21P, RNU4-46P, RNU4ATAC, RNU5F-2P, RNU6-1006P, RNU6-1028P, RNU6-1055P, RNU6-1061P, RNU6-1105P, RNU6-1148P, RNU6-1238P, RNU6-140P, RNU6-163P,
RNU6-175P, RNU6-198P, RNU6-2, RNU6-217P, RNU6-31P, RNU6-327P, RNU6-343P, RNU6-474P, RNU6-497P, RNU6-526P, RNU6-552P, RNU6-561P, RNU6-567P, RNU6-606P, RNU6-619P, RNU6-629P, RNU6-664P, RNU6-680P, RNU6-701P, RNU6-71P, RNU6-727P, RNU6-781P, RNU6-8, RNU6-823P, RNU6-826P,
RNU6-845P, RNU6-891P, RNU6-897P, RNU6-9, RNU6-937P, RNU6ATAC, RNU7-103P, RNU7-182P, RNU7-193P, RNU7-30P, RNU7-80P, RNVU1-15, RNY1P2, RNY3, RNY4P27, RNY4P29, RNY4P30, RO60, ROBO1, ROBO2, ROBO3, ROBO4, ROCK1, ROCK1P1, ROCK2,
ROGDI, ROM1, ROMO1, ROPN1L, ROR1, ROR2, RORA, RORA-AS1, RORC, RP9, RP9P, RPA1, RPA2, RPAP1, RPAP2, RPAP3, RPEP6, RPGRIP1, RPH3A, RPH3AL, RPL10, RPL10A, RPL10AP13, RPL10P17, RPL12,
RPL12P36, RPL13, RPL13A, RPL13P5, RPL14, RPL18A, RPL21P127, RPL21P29, RPL21P45, RPL21P76, RPL22, RPL23A, RPL23AP5, RPL23AP79, RPL23AP82, RPL23P8, RPL27A, RPL27AP3, RPL27P4, RPL29, RPL30P3, RPL31, RPL31P9, RPL34P13, RPL34P20,
RPL35P10, RPL36AP27, RPL36P1, RPL36P12, RPL36P20, RPL37, RPL3L, RPL5, RPL5P10, RPL6, RPL7, RPL7A, RPL7AP28, RPL7AP77, RPL7AP8, RPL7L1P8, RPL7P11, RPL7P16, RPL7P49, RPL8, RPL8P4, RPLP0, RPLP1, RPLP2, RPN1,
RPP21, RPP25, RPP38, RPP38-DT, RPS10, RPS10-NUDT3, RPS10P31, RPS11P5, RPS13, RPS15, RPS15A, RPS15P6, RPS15P7, RPS16P1, RPS17, RPS17P3, RPS18P8, RPS19, RPS19BP1, RPS2, RPS20, RPS21, RPS21-DT, RPS21P7, RPS23,
RPS27A, RPS27AP4, RPS27L, RPS28, RPS28P8, RPS2P1, RPS2P10, RPS2P11, RPS2P17, RPS2P29, RPS2P31, RPS2P32, RPS2P33, RPS2P34, RPS2P4, RPS2P40, RPS2P46, RPS2P48, RPS2P50, RPS2P6, RPS2P7, RPS2P8, RPS3, RPS3A, RPS3AP3,
RPS4XP16, RPS5, RPS6KA1, RPS6KA2, RPS6KA3, RPS6KA4, RPS6KA5, RPS6KB1, RPS6KB2, RPS6KC1, RPS6KL1, RPS7, RPS8, RPSAP31, RPSAP52, RPSAP6, RPSAP70, RPTOR, RPUSD1, RPUSD4, RRAD, RRAGC, RRAGC-DT, RRAS, RRAS2,
RRBP1, RREB1, RRM2B, RRP1, RRP12, RRP1B, RRP7A, RRP7BP, RRP9, RRS1-DT, RSAD1, RSAD2, RSPH10B, RSPH14, RSPH3, RSPO1, RSPO2, RSPO3, RSPO4, RSRC1, RSRP1, RTBDN-AS1, RTEL1, RTEL1-TNFRSF6B, RTF2,
RTKN, RTKN2, RTL10, RTL8A, RTL8B, RTN1, RTN2, RTN3, RTN4RL1-AS1, RTN4RL2, RTP4, RTRAF, RTTN, RUBCN, RUBCNL, RUFY1, RUFY4, RUNDC3B, RUNX1T1, RUNX2, RUNX3, RUSC1, RUSF1, RUSF1-DT, RUVBL1,
RUVBL1-AS1, RUVBL2, RWDD1, RWDD2A, RWDD3, RWDD3-DT, RWDD4, RXFP3, RXRA, RXYLT1-AS1, RYK, RYR1, S100A10, S100A11, S100B, S1PR5, SAAL1, SAC3D1, SACK1B, SACK1D, SACK1F, SACK1G, SACK1H, SACM1L, SAE1,
SAFB, SAFB2, SAG, SALL1, SALL3, SALL4, SALL4P1, SALL4P5, SAMD10, SAMD11, SAMD13, SAMD14, SAMD15, SAMD3, SAMD4A, SAMD4B, SAMD5, SAMD8, SAMTOR, SANBR, SAP130, SAP25, SAP30-DT, SAR1A, SAR1B,
SARAF, SARDH, SARM1, SARS1, SARS2, SART1, SASH1, SATB1, SATB2, SATB2-AS1, SAXO1, SAXO2, SAXO5, SAYSD1, SBDS, SBDSP1, SBF1, SBF1P1, SBF2-AS1, SBK1, SBNO2, SBSN, SCAANT1, SCAF4, SCAF8,
SCAI, SCAMP1, SCAMP1-AS1, SCAMP2, SCAMP4, SCAMP5, SCAND3, SCAP, SCARA3, SCARB2, SCARF1, SCARF2, SCARNA17, SCARNA7, SCD, SCHIP1, SCHLAP1, SCLY, SCMH1, SCMH1-DT, SCN11A, SCN2A, SCN3B, SCN4A, SCN4B,
SCN5A, SCN8A, SCN9A, SCNN1A, SCNN1D, SCNN1G, SCO1, SCO2, SCP2, SCPEP1, SCRIB, SCRN2, SCRN3, SCRT1, SCUBE1, SCUBE1-AS1, SCUBE1-AS2, SCUBE2, SCUBE3, SCX, SCYL1, SDAD1P1, SDC1, SDC3, SDCBP
